microRNA set: AAAGGUU
Species: Homo sapiens
Database: miEAA, miRBase Seed family mature

microRNAs (1):
- hsa-miR-12135
